Brip1
Mus musculus, miEAA, miRTarBase mature

microRNAs (10):
mmu-miR-713, mmu-miR-136-5p, mmu-miR-3473c, mmu-miR-124-3p, mmu-miR-3097-3p, mmu-miR-544-5p, mmu-miR-509-5p, mmu-miR-717, mmu-miR-3473d, mmu-miR-674-5p
